Organism: Mus musculus
Source: miEAA, GO Annotations indirect mature

microRNAs (15):
- mmu-miR-1896
- mmu-miR-1954
- mmu-miR-3473d
- mmu-miR-466i-3p
- mmu-miR-466q
- mmu-miR-544-5p
- mmu-miR-669c-3p
- mmu-miR-329-3p
- mmu-miR-682
- mmu-miR-717
- mmu-miR-466f-3p
- mmu-miR-467f
- mmu-miR-362-3p
- mmu-miR-3097-3p
- mmu-miR-674-5p

microRNA set: clathrin coat of trans-Golgi network vesicle (GO:0030130)
